Phenotype: positive regulation of nuclear-transcribed mRNA catabolic process, nonsense-mediated decay
Species: Danio rerio
Database: ZFIN single-gene phenotypes, by affected structure or process
Description: Any process that activates or increases the frequency, rate or extent of nuclear-transcribed mRNA catabolic process, nonsense-mediated decay.
Identifier: GO:2000624
Synonyms: positive regulation of mRNA breakdown, nonsense-mediated decay; positive regulation of mRNA catabolic process, nonsense-mediated; positive regulation of mRNA catabolism, nonsense-mediated; positive regulation of mRNA degradation, nonsense-mediated decay; positive regulation of nonsense-mediated mRNA decay; positive regulation of nuclear mRNA catabolic process, nonsense-mediated decay
Parent terms: is a positive regulation of mRNA catabolic process; is a regulation of nuclear-transcribed mRNA catabolic process, nonsense-mediated decay
Regulates: positively regulates nuclear-transcribed mRNA catabolic process, nonsense-mediated decay
Aspect: biological process

Genes whose perturbation gives this phenotype (1):
- upf1 (UPF1 RNA helicase and ATPase): (disrupted) upf1<t20450/t20450> ZDB-PUB-200624-5
